PMC3145766-pone.0022856.s007.xlsx-Down-reg-overrep-bp-BINGO-Unnamed 108
Homo sapiens, Enrichr library Rummagene signatures

Study: PMC3145766
Set type: gene sets mined from supplementary tables of open-access papers
Resource: https://rummagene.com/

Labelled down (10):
- WDR43 (WD repeat domain 43)
- NCAPD2 (non-SMC condensin I complex subunit D2)
- WDR75 (WD repeat domain 75)
- PRDM1 (PR/SET domain 1)
- FOXD2 (forkhead box D2)
- SCGB3A2 (secretoglobin family 3A member 2)
- RRAS2 (RAS related 2)
- BMP4 (bone morphogenetic protein 4)
- WDR1 (WD repeat domain 1)
- ERLIN2 (ER lipid raft associated 2)
